Organism: Homo sapiens
Source: Harmonizome dataset GeneRIF Biological Term Annotations
Set type: biological term
Association: gene-biological term associations from literature-supported statements describing functions of genes
Measurement: association by literature curation

Genes (7):
- APC (APC regulator of Wnt signaling pathway)
- CTBP1 (C-terminal binding protein 1)
- CTBP2 (C-terminal binding protein 2)
- E2F1 (E2F transcription factor 1)
- E2F7 (E2F transcription factor 7)
- HNRNPD (heterogeneous nuclear ribonucleoprotein D)
- KMT2A (lysine methyltransferase 2A)

Gene set: cterminalbinding
Interacting selectively and non-covalently with a protein C-terminus, the end of any peptide chain at which the 1-carboxy function of a constituent amino acid is not attached in peptide linkage to another amino-acid residue. (Gene Ontology, GO_0008022)
